Set: papillary duct
Species: Homo sapiens
Database: Harmonizome dataset TISSUES Text-mining Tissue Protein Expression Evidence Scores
Description: The terminal portions of the medullary collecting ducts are the papillary ducts, which end at the renal papilla and empty into a minor calyx. (BRENDA Tissue and Enzyme Source Ontology, BTO_0004540)
Set type: tissue
Association: protein-tissue associations from automated text-mining of biomedical literature
Measurement: association by text-mining

Genes (13):
- DEFB1 (defensin beta 1)
- CEACAM8 (CEA cell adhesion molecule 8)
- CEACAM6 (CEA cell adhesion molecule 6)
- ID3 (inhibitor of DNA binding 3)
- ID2 (inhibitor of DNA binding 2)
- XDH (xanthine dehydrogenase)
- ID1 (inhibitor of DNA binding 1)
- MLANA (melan-A)
- KRT14 (keratin 14)
- KRT20 (keratin 20)
- KRT7 (keratin 7)
- CDH1 (cadherin 1)
- EGFR (epidermal growth factor receptor)
